Organism: Drosophila melanogaster
Source: FlyEnrichr library GO Biological Process 2018
Set type: genes annotated to a Gene Ontology biological process

Genes (9):
smog, mthl1, CG43324, Mhc, cta, Gbeta13F, fog, Ggamma1, RhoGEF2

Gene set: regulation of myosin II filament organization (GO:0043519)
